Organism: Homo sapiens
Source: ChEA3 tissue library, muscle
Content: genes co-expressed with the factor in samples of this tissue

Co-expressed genes (299):
CHKA, NEBL, SAMTOR, XPR1, DNAJC6, SLC8A1, TMEM178A, EZR, SMIM10L2A, LAPTM4B, ENTPD4, INTS6L, FBH1, BMP5, LDHB, ZNF256, CERS6, MYL4, CIMAP3, OGDHL, SMIM10L2B, PAQR6, DPY19L2, TRIM24, PRKCZ,
SORD, DPY19L2P1, NLK, MTUS2, STK39, RYR2, ZNF608, TBX20, WEE1, TRIM17, AKIRIN1, SLC30A3, MARK1, IGSF3, PLEKHA7, CYFIP2, MYBPC3, ZC4H2, MATCAP1, RP11-415I12.2, PKP2, PALM2AKAP2, DLG3, NAB1, TRPC1,
TNNT2, KIDINS220, SH3GL3, SORCS3, ADGRB2, COL4A5, ZIK1, SUCO, ZMYM3, DNAJC5G, CACNB2, GATA4, DIPK1B, MYL7, PTH1R, CLGN, CXADR, TDRP, FBN2, HCN4, ETV1, KDM5B, ADCY6, DENND5A, ICA1,
ARHGAP42, EFNB3, CDH2, TRIM55, ARMH4, NAP1L3, PAM, ERBB2, NINL, TIA1, CELSR1, DSP, HEPH, ZNF286A, DOC2GP, ATP1A1, HAND2, GPR162, SLC16A12, MACROH2A1, KCNMB4, SIPA1L2, PPP1R13B, ALPK2, KDM6A,
AKAP8L, IMPA1, FAM169A, KCNH2, STARD4, DENND5B, KIFAP3, SPSB4, GABBR1, TMEM200C, MAGEF1, COL4A6, CORIN, UBA3, NAA40, ZNF702P, CHD4, FXYD6, EHD4, ISOC1, PANK3, PLCXD3, CACHD1, CACFD1, B4GALNT3,
PFKP, PROS1, CXXC4, TBC1D26, ATXN7L3B, BRSK1, POPDC2, MATR3, BMP7, ZNF711, SALL2, DDR1, MMP15, MAPK4, LMNTD2, JPH3, ZBTB5, MKRN1, KDM1A, ZNF436, ARMCX6, RBPMS2, EMILIN2, GRIP1, RP11-15H20.8,
MAPKBP1, TLE6, KIF26B, MYOCD, GJA3, SEC61A2, ISYNA1, CCDC183, EXOC6B, KCNQ1, FRMD5, ZNF607, CTPS2, PDK1, HACD1, OR2H2, ZNF12, HLTF, TUSC3, RP11-392E22.9, TMEM163, HSDL1, MYCN, ZNF629, MST1,
SCYL2, SLC4A3, STRN, TRMU, NRTN, CPVL, CTNNB1, CCNT2, TECRL, MIR1915HG, TGIF2, ST7, PCDHAC1, SGPL1, CFAP20, EPHA4, CBX4, CASKIN1, LRATD2, BIK, PTPRD, DIP2B, ARL5B, EPHB3, PYGB,
SYTL5, LYZL4, EPB41L3, G3BP2, NREP, ITFG1, GOLIM4, PCDHA8, SLC22A17, MGAT3, AASS, ERC2, SORBS2, KCNJ5, HOOK1, VSTM2L, SMPDL3B, MACROH2A2, CHMP4C, CADPS, DPY19L4, EPOR, AC010980.2, STK26, EPHA7,
ATAD1, PDE6B, MATCAP2, FHOD3, ZNF322, GDF11, WDR6, PNMA8A, GCNT2, FRMD4B, WSB1, OXCT1, LIN9, GAPDHS, RBM5, CCNJL, ATP6V1G2, SSPOP, SPHKAP, GUCY1A1, VCAM1, NSUN7, SHROOM2, VPS35, YAP1,
RNF207, PLEKHA8, BMF, MYZAP, SMARCA1, SLC38A1, PAXBP1, NIPSNAP1, LGR4, CLCNKA, PNMA3, MYEF2, PLN, RHOBTB3, VPS45, ERBB4, ZNF134, IGF2BP3, MEX3A, TANC1, GATA5, WAC, CSNK2A1, MGAT5, C21orf91,
ADNP2, RBFOX2, CTNND2, DAB1, TLCD5, SIKE1, VANGL2, FAAH2, KEL, NONO, NISCH, SYT9, CDH3, AKAP17BP, NAALAD2, ADGRL1, ELAPOR2, LRRC1, PHC1, ASXL3, CCDC181, SEPTIN5, ZNF664, FGF10

Transcription factor: ZNF211 (zinc finger protein 211)
